# POU5F1 16518401 ChIP-PET MESCs Mouse

Organism: Mus musculus
Source: Enrichr library ChEA 2022
Set type: target genes near binding peaks of a transcription factor in ChIP experiments
Resource: https://maayanlab.cloud/chea3/

Genes (836):
Abca4, Abca7, Abcd4, Abcg8, Acoxl, Acp1, Acp6, Adam12, Adam19, Adam2, Adamts2, Adck1, Adcy5, Adipor2, Adnp, Adrb3, Aebp2, Afg3l2, Agps, Ahr, Aif1, Akap12, Alox5ap, Ankmy1, Ankrd6,
Aplp1, Apod, Apom, Aprt, Por, Arhgap15, Arhgap23, Arhgap8, Arhgef18, Arhgef2, Arid5b, Arrdc1, Arvcf, Asb14, Asb18, Asb4, Ascc1, Asrgl1, Ass1, Astn2, Asxl1, Tat, Atf4, Atf6, Atoh8,
Atp1b2, Atp2b2, Atp6v1b2, Atp6v1c1, Atp8a2, Auh, Auts2, Avpi1, B3gnt7, Bace1, Bad, Bag5, Bak1, Bcan, Bcl9, Blcap, Bloc1s1, Bmi1, Bmp7, Bmper, Bmpr1b, Bnip2, Bnip3, Brd2, Brms1l,
Bst1, Btbd9, Bub1, C1ql2, Cacna1d, Camk1d, Capn10, Capzb, Card14, Carm1, Cbx1, Ccnh, Ccs, Cd63, Cd68, Cd96, Cda, Cdc37l1, Cdc6, Cdh1, Cdh3, Cdh5, Cdh7, Cdk5rap1, Cdx2,
Cdyl, Celsr2, Ces1g, Cfh, Chd1, Chic2, Chl1, Chrd, Chrdl2, Chst3, Cib1, Ckap2, Ckb, Clasp1, Clcn2, Cldn3, Cldn4, Clic1, Clnk, Clock, Clstn1, Clstn2, Cnot10, Cnot2, Cntfr,
Col18a1, Commd3, Comt, Corin, Cpt1a, Cpxm2, Crabp2, Cradd, Cripto, Crlf1, Crtac1, Crybb1, Csmd1, Csnk2b, Cstf2t, Gip, Cth, Ctsf, Cxcr3, Cxxc1, Cyc1, Dab1, Dapk3, Dazap2, Dcbld1,
Ddah2, Ddit4, Derl3, Dgcr8, Dhcr24, Dhcr7, Cit, Dhrs7, Dido1, Dkk1, Dlgap1, Dlgap3, Dlgap4, Dll1, Dmtn, Dnajc13, Dnajc4, Dnmt3a, Dnmt3l, Dok5, Dpm1, Dpm2, Dpp6, Dppa5a, Drc4,
Dscam, Dtnb, Dusp12, Dusp4, Dysf, E2f5, Ebf1, Ebi3, Ece2, Echdc2, Echs1, Eef1d, Eef2, Efnb3, Egfl6, Egln3, Ehmt1, Eif4e2, Eif4ebp1, Eif4ebp2, Eif4g1, Ell, Elovl6, En1, En2,
Enah, Enc1, Eno1, Eomes, Epb41l4b, Epb41l5, Epc1, Epha4, Ephb1, Ephb4, Ephx2, Epn3, Erbb2, Erbb3, Ern1, Esrrb, Ets2, Etv1, Etv5, Exoc7, Exosc4, Ext1, Eya1, Eya2, Fasn,
Fbxl17, Fbxo15, Fbxo25, Fbxo36, Fbxo9, Fdxr, Fgd1, Fgd2, Fgf17, Fgf3, Fgf4, Fgf5, Fgfr1, Fkbp2, Fkbp4, Fkbp8, Flt1, Foxc1, Foxd1, Foxh1, Foxn2, Frem2, Frmd4b, Frs3, Fus,
Fzd10, Fzd5, G6pc3, Gabbr1, Gabrb2, Gadd45g, Gal, Galk1, Galr2, Gata3, Gatad2b, Gbf1, Gbp2, Gbp2b, Gbx2, Gcm1, Gdf5, Git2, Gja1, Gjc1, Glis3, Glo1, Gmeb1, Gmfg, Gnai2,
Gnaq, Gnas, Gnat1, Gnb1l, Gp1bb, Gpa33, Gpaa1, Gpc1, Gpihbp1, Gpx4, Grap2, Grb7, Grhpr, Grik3, Grin2a, Grin2c, Grm4, Gstt2, Gtf2a1, Gtpbp3, Gsr, Gypa, Hapln2, Hcst, Hdac5,
Hdgf, Herc4, Hes1, Hexb, Hhex, Hic2, Hint1, Hk2, Hmga2, Hnf4g, Hoxb4, Hoxb5, Hoxb6, Hoxb8, Hoxb9, Hpd, Hs2st1, Hs6st1, Hsd17b3, Hsd3b7, Hspb8, Hspg2, Hyal1, Hyal3, Ifrd2,
Igf2bp1, Igfbp3, Igfbp7, Igfbpl1, Igsf3, Ikbke, Il13, Il17d, Il1rap, Il6st, Immp2l, Inhbb, Insl6, Rif1, Ipmk, Ipp, Iqgap1, Irak3, Irx2, Itga7, Itgb7, Itih3, Bri3, Itpr1, Jag1, Jak2,
Jam2, Jarid2, Jph2, Kcnh3, Kcnk12, Kcnk4, Kctd2, Kif21a, Kif3a, Kif3b, Kifc2, Kirrel3, Klf13, Klf6, Kpna4, Kremen1, L3mbtl3, Lamc2, Lat, Lats2, Ldlr, Ldlrap1, Lefty1, Lhx2, Lhx5,
Lif, Lifr, Limk2, Tbx1, Lmnb1, Lmx1b, Loxl1, Lpp, Lrba, Lrfn1, Lrfn5, Lrig1, Lrig3, Lrpprc, Lrrc2, Lrrn2, Lsamp, Lsm2, Lst1, Lta, Ltb, Ly6g6d, Lyzl1, Lzic, Mad1l1, Maf1,
Manba, Map2k5, Map3k5, Map4k1, Map4k3, Map4k4, Mapk15, Mapk4, Mapkap1, Mark2, Mark3, Mast1, Mast2, Mbd1, Mbip, Mcl1, Med18, Meig1, Mfap5, Mgat3, Mid1, Mif, Mitf, Mknk1, Mkrn1,
Mmp11, Mmp16, Mnat1, Mon1b, Mpdu1, Mpv17l, Mrpl24, Mrpl33, Mrpl39, Ms4a10, Msh2, Msh5, Msrb2, Mtf2, Mtmr2, Mtmr9, Mttp, Mustn1, Mvk, Myb, Mybl2, Mycbpap, Myf5, Myf6, Myg1,
Myo10, Myo18a, Nacc1, Nanog, Ncam1, Ncam2, Ncoa1, Nde1, Ndufb3, Ndufs4, Negr1, Nek3, Nek4, Nes, Nfatc2ip, Nfe2l1, Nfib, Nfix, Nfkb1, Nhlh2, Nkx6-1, Nmnat2, Nmur1, Nmur2, Nodal,
Nphp3, Nphs1, Nrxn1, Nrxn2, Nucleolin, Nudcd3, Nup205, Nup93, Oas3, Ocm, Ogdh, Ogt, Olfm3, Onecut1, Osbpl9, Osm, Otx2, Oxr1, Pa2g4, Pacrg, Padi1, Padi2, Pam, Pappa, Pard3,
Pawr, Paxip1, Pbx3, Pccb, Pcdha11, Pcdhga7, Pcdhgc3, Pck2, Pcsk6, Pdcl2, Pde4d, Pdgfc, Pdk4, Pdlim5, Pdyn, Pecr, Pgm2, Pgr, Phactr4, Phc1, Phf10, Phf12, Pias4, Pigl, Pik3c3,
Pik3cd, Pik3r1, Pipox, Pja1, Pak1, Pla1a, Pla2g2c, Pla2g2f, Plaur, Plcb3, Plcl2, Plekha5, Plscr1, Plvap, Plxna2, Plxna4, Pml, Pnpt1, Pold1, Polr2a, Polr2e, Rbp7, Polr3b, Pou5f1, Pou6f1,
Pou6f2, Ppargc1a, Ppfia2, Ppfibp2, Pphln1, Ppia, Ppm1a, Ppp1cc, Ppp1r16a, Ppp2cb, Ppp2r2d, Ppp2r5c, Prcc, Prdx5, Prkca, Prkcd, Prkci, Prkg1, Prodh2, Psmc2, Psmd12, Psmd2, Psmd7, Psme1, Psme2,
Psme4, Psors1c2, Ptch1, Ptges, Ptprj, Pum1, Pycr2, Pyy, Qtman, Rab19, Rab2b, Rabep2, Rabif, Rad50, Ralb, Ralgps2, Ranbp1, Ranbp17, Rapgef1, Rara, Rarg, Rb1, Rbks, Rbl1, Rbm14,
Rbm17, Rbm4, Rbms3, Rbpms, Rcor2, Rdh10, Rest, Rfng, Rfx4, Rgs17, Rhbg, Rhot1, Rhou, Rhpn2, Riok1, Rit2, Rln1, Rnf135, Rnf31, Ror2, Rpap1, Rpe, Rpe65, Rpia, Rpl14,
Rpl36, Rpn2, Rragd, Rufy1, Rybp, Ryr1, Sall1, Sall2, Samd7, Sap18, Sars1, Sat1, Sbf1, Scarb1, Scn3b, Sdf2, Sdk1, Sdsl, Sec14l1, Sec24a, Sec61g, Sema3b, Sema4b, Sema5b, Sema6d,
Senp2, Sertad2, Sesn2, Sez6, Sfxn5, Shbg, Shh, Sipa1l1, Sirt1, Six1, Six4, Skil, Slc12a9, Slc16a9, Slc19a3, Slc1a7, Slc22a12, Slc23a2, Slc27a1, Slc27a4, Slc2a2, Slc2a3, Slc35b4, Slc35f4, Slc35f5,
Slc37a3, Sat2, Slc38a3, Slc41a2, Slc7a3, Slc9a9, Slit1, Slit3, Smad7, Smarca4, Smarcad1, Smarcb1, Smoc2, Smpd2, Snai1, Snx11, Socs2, Sorcs1, Sox11, Sox15, Sox2, Spag6, Spag9, Spats2, Spen,
Spib, Spire1, Spock2, Spry2, Spry4, Add1, Srgap2, Srp54a, Ssr2, Sst, St3gal1, St6galnac3, St7, Stag1, Stard13, Stk17b, Stoml1, Strbp, Stx11, Sulf1, Sulf2, Sumf1, Sumo3, Supt6, Suv39h2,
Suz12, Syk, Syt11, Syt13, Syt9, Sytl3, Taf12, Taf3, Tal2, Tbc1d8, Tbca, Tbl1x, Tbx3, Tcea3, Tcf19, Tcf3, Tcf7, Tcp11, Tead1, Terf2ip, Tex11, Tex15, Tfrc, Tgfa, Tgfbr3,
Thpo, Thsd1, Tiam1, Tiparp, Tjp2, Tkt, Tle1, Tle3, Tle4, Tmem17, Tmem26, Tnfaip6, Tnfrsf19, Tnfrsf1b, Tnfrsf8, Tnfsf11, Tnfsf12, Tnfsf13, Tnk2, Tnpo3, Tnr, Tob1, Top1, Top1mt, Top2a,
Tor1b, Tox, Trh, Trim24, Trim7, Trip12, Trip6, Trp53, Trub2, Tspan11, Ttc14, Ttf1, Tubgcp2, Tulp4, Txnrd2, Tyro3, Ubb, Ube2g2, Ube2h, Ube2l3, Ube4b, Ubqln4, Uck2, Uhrf2, Unc5c,
Unc5cl, Upp1, Upp2, Uqcrb, Usp27x, Usp7, Vars2, Vav2, Vegfb, Vezf1, Vps28, Vrk1, Vti1a, Wdfy3, Wdr11, Wdr5, Wwox, Wwp2, Xpo7, Xrcc1, Yes1, Zbtb24, Zc3hav1, Zdhhc6, Zdhhc8,
Zfp36l1, Zfp41, Zfp64, Zfp82, Zfpm2, Zfyve21, Zfyve27, Zic3, Zmat4

Study: PMID:16518401
